# vitamin K deficiency bleeding

Organism: Drosophila melanogaster
Source: Alliance of Genome Resources disease annotations
Evidence codes: IEA electronic annotation

A nutritional deficiency disease that is characterized by easy bleeding due to an inability to form blood clots caused by vitamin K deficiency, occurs most commonly in newborns, and has material basis in deficiency of vitamin K secondary to liver prematurity, lack of vitamin K in a breastmilk diet, largely sterile gut, malabsorption, diarrhea, chronic illness, menorrhagia, chronic kidney disease, and some medications.

Associated genes (1):
- GC (gamma-glutamyl carboxylase): implicated via orthology, IEA based on GGCX (Hsa)

Identifier: DOID:11249
Synonyms: deficiency of vitamin K; hemorrhagic disease of newborn; newborn hemorrhagic disease; newborn hemorrhagic diseases; vitamin K deficiencies; vitamin K deficiency
Parent terms: is a hemorrhagic disease; is a Infant, Newborn, Diseases; is a Infant Nutrition Disorders; is a Avitaminosis
